Organism: Gallus gallus
Source: Gene Ontology annotations
Aspect: biological process
Evidence codes: IDA direct assay; IEA electronic annotation

Genes annotated directly (3):
- PARP1 (poly(ADP-ribose) polymerase 1): involved in, IDA PMID:15674325; IEA
- TNKS (tankyrase): involved in, IEA
- TNKS2 (tankyrase 2): involved in, IEA

GO term: protein poly-ADP-ribosylation
The transfer of multiple ADP-ribose residues from NAD to a protein amino acid, forming a poly(ADP-ribose) chain.
Identifier: GO:0070212
Synonyms: addition of poly-ADP-ribose to protein; poly(ADP-ribose) addition to protein; protein amino acid poly-ADP-ribosylation; protein poly(ADP-ribose) synthesis
Parent terms: is a post-translational protein modification
